WAY-602746
Homo sapiens, Probes & Drugs

Targets (11):
- DNAB: biochemical pActivity 5.4
- FFP: biochemical pActivity 4.92
- GAA (alpha glucosidase): biochemical pActivity 6.3
- L3MBTL1 (L3MBTL histone methyl-lysine binding protein 1): biochemical pActivity 4.55
- NPSR1 (neuropeptide S receptor 1): biochemical pActivity 4.9
- PKM (pyruvate kinase M1/2): biochemical pActivity 5.35
- RAD51 (RAD51 recombinase): biochemical pActivity 6.01
- RORC (RAR related orphan receptor C): biochemical pActivity 5.95
- RPL19A: biochemical pActivity 4.94
- S1PR1 (sphingosine-1-phosphate receptor 1): biochemical pActivity 5.17
- S1PR4 (sphingosine-1-phosphate receptor 4): cellular pActivity 5.7
